MAPK1
Homo sapiens, Harmonizome dataset KEA Substrates of Kinases

mitogen-activated protein kinase 1. This gene encodes a member of the MAP kinase family. MAP kinases, also known as extracellular signal-regulated kinases (ERKs), act as an integration point for multiple biochemical signals, and are involved in a wide variety of cellular processes such as proliferation, differentiation, transcription regulation and development. The activation of this kinase requires its phosphorylation by upstream kinases. Upon activation, this kinase translocates to the nucleus of the stimulated cells, where it phosphorylates nuclear targets. One study also suggests that this protein acts as a transcriptional repressor independent of its kinase activity. The encoded protein has been identified as a moonlighting protein based on its ability to perform mechanistically distinct functions. Two alternatively spliced transcript variants encoding the same protein, but differing in the UTRs, have been reported for this gene. [provided by RefSeq, Jan 2014] (NCBI Entrez Gene Database, 5594)

Link: http://www.ncbi.nlm.nih.gov/gene/5594
Set type: kinase
Association: substrate-kinase associations from low-throughput or high-throughput phosphoproteomics data
Measurement: association by data aggregation

Genes (343):
AAK1, ABI1, ADCY6, AEBP1, AHCTF1, AHNAK, AHNAK2, AKAP12, ALOX5, APBB1, AR, ARHGEF17, ARHGEF2, ARID4B, ARRB1, ASB2, ATF2, ATG2B, ATN1, BCL2, BCL2L11, BCL6, BCL7C, BMF, BRAF,
BTG2, CAD, CALD1, CAPN2, CARD14, CASP8, CASP9, CBX7, CCNB1, CCNE1, CD19, CDC42EP1, CDC42EP2, CDCA5, CDK2, CDKN1A, CDKN1B, CEBPA, CEBPB, CENPE, CEP170, CEP170B, CEP55, CHD4, CIC,
CIITA, CNKSR1, CNOT12, CNOT4, CREBBP, CRY1, CRY2, CRYAB, CRYBG1, CSNK2A1, CTTN, DAPK1, DAZAP1, DCP1A, DDIT3, DENND4C, DLG2, DLG5, DLGAP5, DMTN, DNAJC30, DOCK1, DUSP1, DUSP16, DUSP5,
DUSP6, DYNC1I2, DYNC1LI1, E2F1, EGFR, EIF2AK2, EIF2S1, EIF4EBP1, EIF4EBP2, EIF4ENIF1, ELK1, EP300, ERF, ESPL1, ESR1, ESR2, ETS1, ETS2, ETV3, EWSR1, EXOC7, FGFR1, FOS, FOXO1, FOXO3,
GAB1, GAB2, GABRR1, GAP43, GATA1, GATA4, GATA6, GIGYF2, GJA1, GLI2, GORASP2, GRB10, GSK3B, GTF2I, GTSE1, H3-3B, H3C1, HDAC6, HELZ2, HIF1A, HNRNPH1, HNRNPH2, HSF1, IER3, IL16,
ILKAP, IQGAP1, IRS1, IRS2, ITPR1, JAK2, JUN, JUNB, JUND, KCND2, KCNJ11, KHDRBS1, KLC1, KRT8, KSR1, L1CAM, LAMTOR3, LARP1, LCK, LIFR, LIPE, LMNA, LRPAP1, LYL1, MAFA,
MAP1A, MAP1B, MAP2K1, MAPK1, MAPKAPK2, MAPKAPK5, MAPT, MARCKS, MAST1, MAST2, MAST4, MBP, MCL1, MCRIP1, MCTS1, MED1, MEF2B, MITF, MKNK1, MKNK2, MRTFA, MYB, MYBBP1A, MYBL2, MYC,
MYCN, MYLK, MYO9B, MYOCD, NCF1, NCF2, NCOA1, NCOA2, NCOA6, NCOR2, NDE1, NDEL1, NEFH, NEFL, NEFM, NELFA, NEUROD1, NFATC4, NID1, NOX5, NOXA1, NR0B2, NR2C1, NR3C1, NR4A1,
NR4A2, NR5A1, NUP153, NUP214, NUP50, OGA, PAK1, PAPOLA, PARP1, PCLO, PDE4B, PDE4C, PDE4D, PDX1, PDXDC1, PGR, PHF2, PHLDB1, PITPNM1, PLA2G4A, PLAA, PLCB1, PML, POLR2A, POU5F1,
PPARA, PPARG, PPP1R9B, PPP2R5C, PRDX6, PRKCA, PRKCD, PRKCZ, PRRC2A, PTBP2, PTK2, PTPN7, PTPRR, PTTG1, PXN, RAF1, RAI1, RAI14, RAPH1, RARA, RAVER1, RBFOX2, RBL1, RBL2, RBPMS,
RCAN1, RELA, RELL1, RET, REXO1, RGS19, RIPK3, RIPOR1, RORA, RPS3, RPS6KA1, RPS6KA3, RPS6KA4, RPS6KA5, RPS6KB1, RPS6KC1, RPTOR, RTN4, RUNX1, RUNX2, RXRA, SAFB, SAFB2, SCNN1G, SF1,
SF3B1, SGK1, SH2B1, SHC1, SLC6A4, SLC9A1, SLX9, SMAD1, SMAD2, SMAD3, SMAD4, SMARCAD1, SMC4, SNED1, SNX2, SORBS3, SOS1, SP1, SP3, SPAST, SPHK1, SPHK2, SREBF1, SREBF2, SRRM1,
SSBP3, STAT1, STAT3, STAT5A, STIM1, STK10, STMN1, SUPT5H, SUPV3L1, SYN1, TAF6, TANC1, TBC1D23, TCF3, TFPI, TGFB1I1, TGS1, TH, THRB, TNFRSF1A, TOB1, TOP2A, TP53, TP53BP2, TPPP,
TPR, TPX2, TSC2, TTK, TWIST1, UBAP2, UBAP2L, UBTF, UGDH, UNG, WASF2, WIZ, WWC1, XRN2, ZC3HC1, ZFP36, ZMYM2, ZYX
